Gene set: CA2 field, left
Species: Homo sapiens
Database: Harmonizome dataset Allen Brain Atlas Adult Human Brain Tissue Gene Expression Profiles
Set type: tissue
Association: gene-tissue associations by differential expression of gene across tissues
Measurement: gene expression by microarray

High expression (1639):
MYLK4, NOCT, ASNS, GINS2, NCOA2, METTL1, PRXL2A, PLAA, RFC5, LTV1, ARPC1A, KSR2, MLLT3, ALPK1, POMT1, ATP6AP2, WIPF3, KLHL11, ELMO2, MFSD12, RELB, CDC5L, MAP2K4, ZWINT, ACTR3,
TOR1A, SLC24A3, PIM2, LRP12, ZNF189, RARRES1, TBC1D30, ACTB, LRRN2, LSAMP, CCBE1, PPP2CA, DUSP4, PELI1, MAP4K3, ANO5, DUSP23, STXBP5, FKBP5, CLMB, ATL1, CCDC169, ITGA4, ARFGEF2, NR3C2,
TBPL1, RTF1, EXD1, APLF, SLC66A2, WDR1, GEMIN8P4, VCPKMT, ARF1, C1orf52, TOMM34, UBAC2, PRKAG2, MRPL1, NALF1, SLC25A16, ARHGEF3, MSH3, ITGA9, BCAS4, IRS2, ABL2, NECTIN1, ATP6V1E1, MGC45800,
EIF3CL, ZFYVE27, NEK2, TSC22D1, GOLGA7B, LGMN, CORO1C, FOXD4L4, MTCH2, ARL8B, PRKCA, PRICKLE2, GALNT18, SERAC1, TENM3, B4GALT6, SNHG20, LSM11, SEH1L, CARMIL2, TSPAN5, CATSPERZ, MORC1, GLRX, WNT2,
AGPAT1, DCHS2, NCKAP1, AVL9, RAB2A, DYRK2, ZC3H15, TMCC2, VPS37B, OLFML2B, CTPS1, CPNE8, CASD1, WDR7, RNF10, PPP2R5C, ABHD12, KCNN2, NT5DC3, CAPZB, OLA1, LARP1, LY6H, CYFIP2, JMJD4,
PPM1E, LONRF1, KIT, KAT14, TTC3, LOC442517, WASL, SNX8, SDAD1, ATXN10, HHIP-AS1, COQ2, PAQR9, CCDC6, FAHD1, EPHA5, F12, UBLCP1, CRMP1, SMPD3, SORT1, TRHDE, TGFB2, SUSD4, JDP2,
ABCE1, MRTFA, RBBP5, CPNE4, ZNF18, CPT1C, UBE3A, GRK3, CWF19L2, EPS15, PDK3, NCLN, PNO1, PPP2CB, CCNC, RAB39A, TTC19, YWHAH, RGL1, DGCR2, UBE2Q1, ZFP1, LMBRD2, WDR26, SCN8A,
MXRA5, PDHA1, PKP2, BIRC3, FNIP2, PDS5B, ITPK1, ABI1, ERCC8, CCNY, SOCS2, NLGN1, PPME1, NRIP3, CA7, CHCHD6, AP3S1, NAPG, GHSR, MECR, UBE2E2, PJA2, USP10, LACTB, UBQLN2,
DOCK9, STX6, HOMER2, STRADB, MIR22HG, YWHAB, TRIM2, LINC01547, AP1AR, NCEH1, PARP8, B3GALT6, LOC100128979, HSPH1, YWHAZ, FZD7, BPNT2, NDRG3, WASF1, YTHDF2, GRIK5, PCDHB2, WDR47, LINC-PINT, FBXO21,
KCNMB2, SUSD5, PLPPR5, SLC17A7, SIN3B, SH3RF3, WNT10A, IPO11, RAD18, ATP1A3, PTPRN2, AKIRIN2, LOC728673, UHMK1, DCC, CDC40, AFF2, PCDH8, SERTM1, TDRD9, CYSRT1, DUSP19, CALM2, TRAF5, TIPE3,
IQCJ, CLMP, CAMK2B, PPP3CB, NEURL1B, GMCL1, ARPC4, RHEB, CACNA2D3, NUP93, UBXN2B, TTC39C, DENND10, MTCL3, DNAJB5, MAP3K7, USP33, CNR1, SANBR, PYCR3, LIPG, ADD2, RAP2B, DYNLL1, WDR91,
CYB5B, DENND1A, APOOL, NF2, RAD23B, VXN, TIPRL, VTA1, SLC9A2, ROCK2, ARL15, PLA2G3, ANKRD27, RSPO3, VPS50, ATP6V1D, LOC391722, QSOX1, B4GALNT1, PACS1, TRMT6, TRPC4, CNIH2, EFCC1, FAM151B,
RGS14, DCDC1, KPNA3, GLYR1, AGK, ARRDC1, ADCY9, TTC13, ATAD1, SOSTDC1, TRAF3, SLC47A1, PCDH1, NOS1AP, FAM25A, LMAN2, PI15, PTPRE, ECPAS, DLEU7, RBM34, VPS13A, HSPA4, CPNE6, GRID1,
QPCTL, DMXL2, CCDC32, UBE2W, BBLN, SPRY1, GVINP1, FAM204A, CORO7, NOG, SLC12A5, B3GAT1, PFN2, NNMT, NBN, KYAT3, IL27RA, ARHGAP35, AHDC1, TUBA4B, LEMD3, LOC440934, ITM2B, NCAPG2, RALYL,
ARPC2, MARK1, PPP4R4, RASSF5, ANKRD29, ASTN1, ARRB2, SEC23IP, SH3RF1, NEUROG2, LATS2, SLC3A1, ZBTB2, NEUROD6, DCDC2B, WDR77, ZNF615, RICTOR, GRIK4, USP32P1, TMEM242, FGF13, TNFRSF10B, RNF157, ST6GALNAC5,
NDUFA10, SYN1, ZNF517, DLG2, SLC49A4, PSMD11, COPS9, CNTNAP1, IL34, GRIA3, IMPA1, AK5, BHLHE22, DOCK4, SRD5A1, GMCL2, SYNGAP1, NR4A3, TSC22D2, JPH3, NPY2R, NKIRAS1, PAPOLG, ARHGAP44, GRIP1,
JAKMIP1, PLXNA4, SCN3B, GRM5, DLG3, SYNJ1, SKA3, PRDM8, AOX1, FABP3, ENOX2, KCTD13, GRIPAP1, TSPAN18, LOC100128174, CSRNP3, MARK4, CHMP7, SEPHS2, COL25A1, HEATR5B, EXTL3, RYR2, GPR22, SLA,
SRD5A3, UTP4, TMT1B, IDH3A, PRKCE, LPCAT1, PPP1R13B, STC2, CHMP1A, OVCH1, NELL2, MTMR1, PTPN1, TMA16, ATP2A2, TOP1P2, SNX13, POPDC3, HUNK, KRTAP4-8, PGBD5, YWHAH-AS1, SLC4A8, DBN1, ZNF804A,
ARHGEF6, PCDHAC2, FAR2, GPATCH2, EXT1, PLK2, OCRL, SPHKAP, DTNB, EIF3C, TRAF7, C1QBP, UBR3, YWHAEP5, LOC646903, COA8, EPHA4, ZNF391, ICA1L, NDUFAF7, GABRA5, PMM2, SLITRK3, FOCAD, ATP2B3,
KLHL2, SYT17, DNAJC6, PREPL, GRB2, CHM, LOC391334, CSNK1G1, PRRT1, S100P, RUBCNL, CHPF, CHP1, PAPSS1, PPFIBP1, LONP2, EFR3B, DDX10P2, RPGRIP1, TP53RK, XRCC5, KIAA1671, MR1, NSF, COL24A1,
TSPAN16, TMSB4X, OCIAD2, CAMSAP2, BZW1, STK38, DSTYK, SEMA6B, PPARD, POLR1G, MYL12B, SV2B, HTR1A, EPHA5-AS1, PAK1IP1, SHANK2, ELAVL1, E2F3, MYCNOS, PTPRA, TACC2, TSLIG3A, LAYN, SNAPC3, LOC440084,
SNX2, SLC9A6, RALGPS2, ANKRD20A7P, SMAP1, NOLC1, ELAPOR1, MINK1, ARL6IP1, RAPGEF2, HIGD2B, RAB8B, CORO2B, MRPL3, ZNF286A, SH3BGR, PTPRK, YTHDC2, ARPC5, CLSTN2, UCHL5, TOGARAM1, ATP5PD, CNKSR2, LOC100294033,
NME7, NEDD4L, PNPLA3, RNF185, RNF182, CLINT1, CELSR2, SYT1, DNAJB11, ZNF71, SLC8A1, OPCML, PCDH20, LHFPL2, GALNT17, CCDC87, NPTN, LARGE1, CCDC43, GLO1, TADA2B, SPEG, TMEM74, CLSPN, PANK2,
ZFP28, SELENOI, FAM174B, FILIP1, ACTR2, STIM2, XPNPEP1, BTBD3, ALDH8A1, KLHL36, NAP1L2, RERE, CDK14, CPE, PUS7, MEGF9, B3GALT5-AS1, MTOR, TMEM150C, MYH9, RYR3, SCHIP1, LZTS1, NAV3, GFOD1,
CMTR1, HTR7P1, SNAP91, FAM241A, TSPAN14, PDE4D, CEMIP2, GABRB3, GPD2, C7orf57, CBFA2T2, RAB39B, RAMP1, GUF1, CACNG8, HNRNPLL, LY6E, NOVA2, AAK1, EIF4E3, PGM2L1, LRRFIP1, KCNQ2, BEND4, FOSL2,
SHISA6, ENTPD6, CFL1, NABP1, CCNH, MIR7-3HG, NPTXR, HUWE1, SLC7A1, KLF12, VPS39, NANS, EXOC6, NIPSNAP1, CNOT12, SEC61B, GRIN2B, KCNJ6, HDGFL2, NAPB, ZNF883, TRPC5, HTR3A, TSFM, WARS1,
ATXN7L2, KSR1, GCAT, SLC39A3, BOC, DDX28, DRG2, PRKN, CDK5R1, GLT8D2, CFL1P1, SEZ6L, CABP7, UBE2B, CDC37L1, NAPA, PCDHGC5, HGF, SEPTIN3, ORC5, BICDL1, GGPS1, MSL3, SULF2, MOCS3,
RNF24, RNASEH1, BBS7, ZDHHC14, DDX41, LOC441666, ARL6, MMP17, ELMOD1, PLEKHA2, USP9X, MAFG, TCAF1, ATRN, APC, FKBP1B, NRP1, TMEM250, USB1, LDOC1, INTS6, RFK, FAM43A, USP14, SCGN,
BRMS1, MAPRE3, FAM78B, STK4, ABHD6, AASDHPPT, GPATCH11, RBM15B, SLC25A22, CHRNA1, SMTNL2, SSX2B, SNAP25, HYCC1, MOB1B, EIF4G3, GDI1, YWHAE, SNX4, LYNX1, TG, POTEM, FOXD4L3, CHST1, ARC,
SYPL2, MAPK1, MTMR6, SMARCA1, LMTK3, EFL1, TRAPPC6B, RHOT1, PRKCG, SDK1, WDHD1, ACVR1, HS3ST4, PUM3, EPS15L1, GRIA2, PTGR1, AP5S1, HMGXB3, LGI1, EPB41L4A, PCDHGA1, ARHGEF4, SLC35F5, PTGER4,
DYNC1H1, KCNAB2, PCOLCE2, DNAJC5, SIPA1L3, CXADRP3, OCIAD1, TNFRSF19, THY1, CARM1, SYT5, DGKG, TSNAX, CENPU, SOHLH2, UTP3, SLC1A1, OSR1, ZNRD2, LRRC57, RPGRIP1L, MED15, ASIC2, CUL5, LOC100129361,
ZNF667, PCNX1, CACHD1, POMK, PTPN9, KCNG2, ADGRL1, TMEM45B, EGLN1, CHERP, DNAJC11, GTPBP4, SHBG, SPOCK1, LRRC2, CSNK1G3, TESC, LRRC8D, MED8, GIT1, DCLK2, KIAA1191, HSPBAP1, FEZF2, PLPPR4,
ENY2, RBFOX1, CSNK2A1, HHIP, LOC90784, TLK1, TRNT1, SLC25A46, B3GAT2, SULT4A1, UBXN6, GRIA1, KIF3A, EID3, PPFIA3, VTI1A, KIFBP, NUDT3, CEP120, CCDC171, ADIPOR1, LOC729603, NDUFA5, RGS9BP, LIMD2,
TTPAL, RTN4RL2, HNMT, SHQ1, SNTG2, C6orf120, DAP3, B4GALNT3, TAOK1, NOL9, ELOVL4, PSMA4, LANCL2, ACVR1B, MGAT4C, BASP1, MISO1, CCDC34, GRM7, TMSB4XP8, ALDH3A2, HMGCR, CHIC1, SDCBP, HPCA,
DNAJC25, DBT, CSNK2A3, GSAP, KLHDC8A, PTPRS, ACSL4, EXOC4, NLGN2, ARHGAP28, ERICH3, ELP3, KIAA0753, GAS2L3, CCDC92, CHCHD3, LINC00654, MRPS17, KMT5A, COPS3, FBXW11, ZDHHC23, ZNF277, RIMBP2, PGAP4,
PPP1R9B, MOCS2, C2orf72, ING5, SUB1, NIN, CSNK1D, PACRGL, DPY19L3, DNAJC24, RECK, GOLGA8O, SPC25, USP22, LCN1, DEAF1, NDFIP1, ABRACL, RAPGEFL1, DAPK1, MANSC1, NAV1, ZNF510, MTMR12, VCF1,
EHBP1, ITFG1, CCAR2, LHX2, SCAMP5, SERGEF, PTPRU, TPRG1L, PHF14, NPTX1, ARV1, DNAL1, RAD51C, PLAGL1, AGAP2, AP2B1, SLIT3, SREBF2, CLPSL2, FIBCD1, DDI2, ZNF287, GNAQ, BTNL9, LINGO1,
BEX4, CACNA1E, ZNF516, HS6ST3, ARHGAP26, HERC3, ZNF440, NNT, LINC00158, CAP2, PPP1R2B, RASGRF1, PSMD8, YARS1, MYCL, BSN, YKT6, NHSL1, CHGB, BABAM2, TTL, TRPC1, PTGFR, ANKRD33B, CNTN1,
RASL11A, GATAD2A, KLF3-AS1, TOR1AIP2, ANXA7, ARHGAP11B, RAB6C, YJEFN3, ERLIN1, MYBPHL, RNF25, SPAST, MAP3K8, CDK17, ARSL, RPP30, USP6NL, BCL9, SOX5, SLC39A2, QTMAN, CDC42BPA, CEP19, ANKRD20A3P, SETD3,
BNIP3, TAB3, KCNQ5, PSMD1, CDC42BPB, CACYBP, ATP6V0E2-AS1, CAPZA2, RRP7A, SIRAL1, ACTR3B, WNK4, CADPS, APOL6, FBXL18, ALKAL2, RTN3, ABCC1, COX8C, LIG4, STRN3, SYT3, TUSC2, EFR3A, BTBD1,
WDR44, RASGEF1A, REM2, FST, MCOLN3, TRIM69, ATP9B, FILIP1L, PRKCI, SLC7A6, RBM11, FKBP1A, METTL26, MRPS35, ANKS1B, HDLBP, ZBTB9, PHACTR2, ME3, COPS7B, ZNF75A, ANAPC1P1, SNX32, M6PR, ACP2,
CNIH3, GSKIP, KL, SEC22A, PTPRG, HMGCS1, SMG8, IGF2R, PTPRO, NSMCE3, NUDT18, GSR, TEX2, C10orf88, DLGAP4, KCNAB1, CCN2, FHL2, CHST8, FGFR1OP2, TOP1P1, MRPS27, LRRTM1, NAMPT, ENTPD7,
LETM1, RAB6A, NDUFA3, DUSP5P1, POM121B, PTPN13, GDAP1, LOC100132304, CTBP1, FAM174A, SLC16A2, DGKZ, FARP1, ZBTB11-AS1, DIPK1A, PLPPR2, TXLNA, ANKRD20A5P, RAB3D, DCAF13, CCDC71L, CLPTM1L, FAM86C2P, RNFT2, FZD4,
AREL1, LGALS8, PMS2P5, CENPO, B3GALT1, PALM2AKAP2, ATF6, BBS12, LRFN5, MED12L, SIPA1L1, MRPL49, GPR61, ERO1B, AIRIM, ARCN1, NECAP1, ZFP69, PEDS1-UBE2V1, RAP1GDS1, FIRRM, TBC1D24, FAM171A1, TSPYL4, CMAS,
UCHL1, MEGF11, DNM1L, LRRC27, SNTG1, CACUL1, CCDC28A, KCNT2, REP15, RNF175, OAZ1, YWHAG, LYLDT1, PROS1, PABPC4, UBE2J2, FURIN, KCTD12, GLRB, ARMC9, ATP6V1H, TRAPPC5, PAFAH1B1, FUBP1, NMNAT3,
DPP6, MRC1, DNAJA3, DHX37, PVT1, NUMBL, MPV17L2, C2CD2L, GOLGA5, STRN4, PDGFB, CNOT4, NRG3, SETMAR, PFN3, MEX3B, PSMD3, ATP8A1, KAZALD1, GFUS, PCDHA3, SLFN5, CFAP92, KCNIP2, VDAC1P1,
ZNF354A, NDUFAF6, SRSF5, INPP5K, DDX25, C8orf48, ARMCX2, DRC9, ARHGDIA, LOC100132147, ZFAND5, LINC01551, FDX2, VSTM1, NCDN, HSPA14, ST8SIA3, TLE3, FMNL1, PRDM15, MAP2, EPHA6, DGKH, USP46, HERC4,
LINC01554, PCLO, KDM1B, FAM53C, C8G, EAF1, NEK10, USP12, RABGAP1, NEUROD2, HACD2, CASK, HEXA, DAGLA, PAX8-AS1, TXLNB, CACNB1, LOC401127, PIK3R2, ARHGEF9, ATP1B1, PNPO, PLPPR3, DAP, PPP3CA,
ATP1A4, EFCAB6, CST2, SMIM10L2A, UCHL3, IGFBP3, TRIO, RNF11, TMEM248, NSUN2, PPP2R1A, SLITRK5, GALNT2, TCERG1, ACTR3BP2, ATR, SLC27A2, OGFRL1, ZNF184, SRP14P1, POTEKP, GHR, ECD, BRD4, RRP1,
ACTR8, ANKRD20A8P, ANK2, LPAR3, DSTN, VCP, ZNF778, MBNL1, NIP7, MEAK7, CPLX2, TXNDC17, FAM149A, BTC, MASP1, USP38, SLC35F2, LINC01590, ATP2C1, ARPC3, STK36, TBC1D8B, PRCC, EDEM1, LYSMD2,
FBXO34, NIM1K, PDZRN4, NTRK3, ENOX1, ZFAND6, TPD52, ICAM5, EPDR1, PPP3R1, ROPN1L, NACC1, OPA1, BEX3, ZC3H12B, NIPA2, MIPEP, ARL17B, ARHGAP11A, DACH2, CAB39L, ROBO1, ABHD2, MAGEC3, ADAMTS3,
CRLS1, KPNA4, CIBAR1P2, SGIP1, ACVR2A, ARID1B, NUDCD3, MTA3, UXS1, ARSB, CMPK2, DCAF11, CNOT9, PCDHB3, BRD2, NOTCH2NLA, MOXD1, NDFIP2, RRAGB, SMIM10L2B, B3GNT7, ADRA1D, WDR82, KIAA0319, CALM3,
MTPN, RNF6, EME1, GNMT, GK3, HIVEP2, PDHB, PTPA, GUCY1A2, PRRG3, DNAJC16, LOC100132249, ACTR3C, TRUB1, COL4A1, PPP2R5E, SAYSD1, MLX, PIERCE1, PPP1R2, MATN4, BCL11B, NCBP1, GTF2H1, RIMS1,
NETO1, UBAP2L, IGSF22, CFAP206, PODXL2, CEBPB, ZNF311, ARFIP2, TCEAL1, TENM4, FOXG1, FBXL2, RAB36, CAPRIN1, DMD, WBP1L, TWF2, LEPROTL1, SPANXN2, FAM182A, FYN, MTMR9, AP1G1, TXNL1, RSPH14,
DNAI3, FAM131A, PHKG2, CANX, PF4V1, RAPGEF5, LOC338620, LOC100133211, E2F5, FLJ23867, ARG2, PCSK7, CACNA1D, PCDHB17P, HSP90AB1, TMTC1, FOXK2, PORCN, CABYR, ST3GAL2, UCK2, RPL26L1, WDR5, MYH10, DPYSL4,
PMS2, TRIM24, PIP5K1A, SLPI, TRAIP, CTAGE1, OSTM1, ADORA2A, SLC67A2, TAFA1, POLR3E, RAB7A, PIK3CB, ZNRF4, SEC14L1, C16orf46, MATR3, SMCO4, HAUS2, C5orf22, MARCHF5, ETF1, PSMD13, FNDC4, GOLPH3,
SCAF4, IFNGR2, C4orf50, ZNF613, LRP11, API5, KBTBD6, CBX4, LOC100288929, SLC30A5, GNG10, GPALPP1, PPHLN1, LINC00239, GYPB, FLOT2, DDX4, RAB11FIP2, CHD3, CXADR, RAC1, TMPPE, TRIM71, RAB9B, YTHDF3,
KPNA2, CLCC1, KCNJ1, CLXN, EFCAB5, CCSER1, DAXX, MAN1B1-DT, MCU, ACP4, ATP6V1B2, TTC23L, RGS7BP, PANK3, TBC1D26, SLC25A23, NPHP4, CCDC112, SH2D4A, HTR7, PARVA, SACS, ADGRB3, SLC30A6, HERC2,
PSRC1, POLR2L, STUM, C20orf96, GOLGA2P7, NLGN4X, FRRS1L, RBM18, CWF19L1, KCNJ5-AS1, CCDC85B, KCNA3, ATP10A, DKK3, NUS1, KRAS, R3HDM4, TBC1D28, MAD2L1, ANKRD42, SUDS3, TUBB1, MMD, TMTC3, SLC6A6,
BRAF, TADA3, TRIM49, PABIR2, ZNF875, BLTP3B, HTR4, DTD1, CSMD2, KIF3C, GPR155, LEPR, PGAM5, CFAP299, RALA, IL1RAP, VPS36, DLGAP1, RIN1, XYLT1, SEZ6, CCDC62, THBS3, BIRC2, LINC00319,
CAAP1, TAOK2, TM7SF2, PRH2, ZCCHC7, TPP2, CCNT2, GTF2E1, LRPAP1, SEMA5B, MARS1, PSMB4, ARFGAP2, RAB3GAP2, DDX20, TMEM198, ZNF773, CDC27, ZPR1, GNAZ, POGLUT1, DNAJC14, UBALD1, LOC728470, RELCH,
PRR14L, KCNG1, MIB1, HSP90AA1, TRIM33, DZIP3, RNF19B, DEGS1, DZANK1, TPM1, CHRM1, DUSP3, PAIP1, PSPC1, KDM2A, RNF128, TAF5L, OTUD6B, FOXJ3, CACNA1I, APTX, DDX49, ZZEF1, DPM2, MAPRE2,
HCFC1, ACP1, ZMYND11, SAXO2, ODAD2, BTBD9, ZNF436, ZBTB20, TNNI3, ZNF518B, ODF2L, IRAK1BP1, SARAF, ARHGAP21, PPIL6, VPS8, CHST9, UPP2, YIPF4, TMEM127, ARPC5L, PBDC1, KIF3B, FBXO10, LOC729683,
FRMPD4, ZDHHC22, ERICH1, MRPS10, MTRES1, NKD2, SELENOW, EIF4A1, GRSF1, VCPIP1, ARHGEF11, PODXL, PPP6C, ERCC6, SHISA7, AKAP13, CERS1, LOC653513, FERRY3, ZBTB45, CHORDC1, RFLNB, BAIAP2, NAA30, ZNF676,
NUFIP1, NECTIN3, DCAF7, HYOU1, EVPL, TNKS2, DERL1, ZDHHC6, POMZP3, MARK2, DCTN5, SALL4, DHX33, NUTF2, MRPS11, LARGE2, XPO6, NRBF2, GREB1L, EPN2, ANKRD19P, TBC1D7, CDC50A, DCAF5, DHCR24,
FAM220A, USF3, L1CAM, CYP4Z2P, THSD4, ATP6V1A, DNAAF10, LOC400684, RUVBL1, IDS, CHPF2, MIF, DNAAF9, NORAD
